Organism: Homo sapiens
Source: Enrichr library Virus-Host PPI P-HIPSTer 2020
Set type: human proteins that interact, or are predicted to interact, with a virus or viral protein
Resource: http://phipster.org/

Genes (9):
- GRB2 (growth factor receptor bound protein 2)
- VCP (valosin containing protein)
- AHCY (adenosylhomocysteinase)
- VARS1 (valyl-tRNA synthetase 1)
- STAT3 (signal transducer and activator of transcription 3)
- SRC (SRC proto-oncogene, non-receptor tyrosine kinase)
- SUMO2 (small ubiquitin like modifier 2)
- GLRX (glutaredoxin)
- STAT1 (signal transducer and activator of transcription 1)

Gene set: Vaccinia virus Ankara Glutaredoxin-1 (Thioltransferase-1)
